Foxp1 (forkhead box P1)
Mus musculus, TransmiR v3, ChIP-seq

Level 1: binding at a predicted promoter (139):
mmu-mir-7211, mmu-mir-3104, mmu-mir-3086, mmu-mir-126a, mmu-mir-3080, mmu-mir-7659, mmu-mir-721, mmu-mir-128-2, mmu-mir-7214, mmu-mir-1900, mmu-mir-135b, mmu-mir-3547, mmu-mir-7216, mmu-mir-6956, mmu-mir-6236, mmu-mir-7038, mmu-mir-7b, mmu-mir-802, mmu-mir-5135, mmu-mir-8091, mmu-mir-3062, mmu-mir-375, mmu-mir-135a-1, mmu-mir-701, mmu-mir-125b-1,
mmu-mir-12187, mmu-mir-6982, mmu-mir-5615-2, mmu-mir-6921, mmu-mir-8119, mmu-mir-6922, mmu-mir-101c, mmu-mir-330, mmu-mir-6376, mmu-mir-1946b, mmu-mir-8113, mmu-mir-8111, mmu-mir-1942, mmu-mir-6906, mmu-mir-3105, mmu-mir-12197, mmu-mir-6537, mmu-mir-497b, mmu-mir-7085, mmu-mir-12205, mmu-mir-6369, mmu-mir-7666, mmu-mir-12180, mmu-mir-688, mmu-mir-1970b,
mmu-mir-8109, mmu-mir-695, mmu-mir-7001, mmu-mir-219a-1, mmu-mir-5136, mmu-mir-8105, mmu-mir-7088, mmu-mir-690, mmu-mir-6917, mmu-mir-5114, mmu-mir-6546, mmu-mir-6390, mmu-let-7i, mmu-mir-7220, mmu-mir-12202, mmu-mir-181a-1, mmu-mir-139, mmu-mir-5103, mmu-mir-484, mmu-mir-9b-2, mmu-mir-146b, mmu-mir-12185, mmu-mir-3968, mmu-mir-1893, mmu-mir-5110,
mmu-mir-122b, mmu-mir-138-2, mmu-mir-6397, mmu-mir-1932, mmu-mir-212, mmu-mir-7091, mmu-mir-12206, mmu-mir-7240, mmu-mir-21a, mmu-mir-12191, mmu-mir-5104b, mmu-mir-692-2, mmu-mir-760, mmu-mir-7653, mmu-mir-1199, mmu-mir-7687, mmu-mir-5615-1, mmu-mir-6957, mmu-mir-3089, mmu-mir-7011, mmu-mir-12193, mmu-mir-7056, mmu-mir-7012, mmu-mir-1970c, mmu-mir-1945,
mmu-mir-3057, mmu-mir-3083b, mmu-mir-12186, mmu-mir-681, mmu-mir-338, mmu-mir-7048, mmu-mir-5119, mmu-mir-7055, mmu-mir-5112, mmu-mir-344i, mmu-mir-208b, mmu-mir-7022, mmu-mir-762, mmu-mir-187, mmu-mir-12188, mmu-mir-1271, mmu-mir-6927, mmu-mir-486a, mmu-mir-1191b, mmu-mir-125b-2, mmu-mir-204, mmu-mir-6374, mmu-mir-1955, mmu-mir-5627, mmu-mir-335,
mmu-mir-12201, mmu-mir-1231, mmu-mir-7671, mmu-mir-6409, mmu-mir-7677, mmu-mir-7688, mmu-mir-7673, mmu-mir-132, mmu-mir-181b-1, mmu-mir-6972, mmu-mir-344-2, mmu-mir-9768, mmu-mir-12192, mmu-mir-5620

Level 2: binding at a promoter supported by high-throughput data (408):
mmu-let-7a-1, mmu-let-7a-2, mmu-let-7d, mmu-let-7f-1, mmu-let-7f-2, mmu-let-7g, mmu-mir-100, mmu-mir-101a, mmu-mir-101b, mmu-mir-103-1, mmu-mir-103-2, mmu-mir-106b, mmu-mir-107, mmu-mir-1190, mmu-mir-1191a, mmu-mir-1192, mmu-mir-1249, mmu-mir-128-1, mmu-mir-1291, mmu-mir-1306, mmu-mir-140, mmu-mir-148b, mmu-mir-149, mmu-mir-150, mmu-mir-151,
mmu-mir-153, mmu-mir-15a, mmu-mir-15b, mmu-mir-16-1, mmu-mir-16-2, mmu-mir-17, mmu-mir-1839, mmu-mir-1843a, mmu-mir-1843b, mmu-mir-185, mmu-mir-186, mmu-mir-1892, mmu-mir-1894, mmu-mir-1898, mmu-mir-18a, mmu-mir-1907, mmu-mir-1927, mmu-mir-1929, mmu-mir-1930, mmu-mir-1931, mmu-mir-1933, mmu-mir-1934, mmu-mir-1936, mmu-mir-1938, mmu-mir-193a,
mmu-mir-193b, mmu-mir-1943, mmu-mir-1947, mmu-mir-1948, mmu-mir-1950, mmu-mir-1951, mmu-mir-1957a, mmu-mir-1958, mmu-mir-1960, mmu-mir-1962, mmu-mir-1966, mmu-mir-1967, mmu-mir-1981, mmu-mir-1982, mmu-mir-19a, mmu-mir-19b-1, mmu-mir-1b, mmu-mir-202, mmu-mir-207, mmu-mir-20a, mmu-mir-210, mmu-mir-2139, mmu-mir-219b, mmu-mir-219c, mmu-mir-22,
mmu-mir-23b, mmu-mir-24-1, mmu-mir-25, mmu-mir-26a-2, mmu-mir-26b, mmu-mir-27b, mmu-mir-2861, mmu-mir-28a, mmu-mir-29b-2, mmu-mir-29c, mmu-mir-301a, mmu-mir-3058, mmu-mir-3060, mmu-mir-3061, mmu-mir-3064, mmu-mir-3066, mmu-mir-3067, mmu-mir-3069, mmu-mir-3076, mmu-mir-3077, mmu-mir-3081, mmu-mir-3082, mmu-mir-3084-1, mmu-mir-3084-2, mmu-mir-3087,
mmu-mir-3091, mmu-mir-3092, mmu-mir-3094, mmu-mir-3098, mmu-mir-30a, mmu-mir-30c-1, mmu-mir-30c-2, mmu-mir-30d, mmu-mir-30e, mmu-mir-3101, mmu-mir-3102, mmu-mir-3103, mmu-mir-3108, mmu-mir-3112, mmu-mir-3113, mmu-mir-32, mmu-mir-320, mmu-mir-324, mmu-mir-326, mmu-mir-33, mmu-mir-331, mmu-mir-339, mmu-mir-340, mmu-mir-342, mmu-mir-343,
mmu-mir-344f, mmu-mir-345, mmu-mir-3473d, mmu-mir-3473e, mmu-mir-3473f, mmu-mir-3473g, mmu-mir-3474, mmu-mir-34b, mmu-mir-34c, mmu-mir-350, mmu-mir-3535, mmu-mir-3569, mmu-mir-3572, mmu-mir-3618, mmu-mir-365-1, mmu-mir-378a, mmu-mir-3960, mmu-mir-3971, mmu-mir-423, mmu-mir-486b, mmu-mir-491, mmu-mir-5046, mmu-mir-5098, mmu-mir-5101, mmu-mir-5106,
mmu-mir-5113, mmu-mir-5121, mmu-mir-5122, mmu-mir-5123, mmu-mir-5125, mmu-mir-5128, mmu-mir-5130, mmu-mir-5133, mmu-mir-5134, mmu-mir-546, mmu-mir-5616, mmu-mir-5618, mmu-mir-5619, mmu-mir-5621, mmu-mir-5623, mmu-mir-5624, mmu-mir-5625, mmu-mir-568, mmu-mir-5709, mmu-mir-598, mmu-mir-6241, mmu-mir-6335, mmu-mir-6345, mmu-mir-6351, mmu-mir-6359,
mmu-mir-6371, mmu-mir-6387, mmu-mir-6391, mmu-mir-6392, mmu-mir-6399, mmu-mir-6402, mmu-mir-6403, mmu-mir-6407, mmu-mir-6418, mmu-mir-6516, mmu-mir-6538, mmu-mir-6541, mmu-mir-664, mmu-mir-677, mmu-mir-678, mmu-mir-686, mmu-mir-687, mmu-mir-6896, mmu-mir-6897, mmu-mir-6898, mmu-mir-6899, mmu-mir-6900, mmu-mir-6901, mmu-mir-6902, mmu-mir-6903,
mmu-mir-6904, mmu-mir-6905, mmu-mir-6907, mmu-mir-6908, mmu-mir-6910, mmu-mir-6911, mmu-mir-6912, mmu-mir-6913, mmu-mir-6914, mmu-mir-6915, mmu-mir-6916, mmu-mir-6919, mmu-mir-692-1, mmu-mir-6920, mmu-mir-6925, mmu-mir-6926, mmu-mir-6928, mmu-mir-6929, mmu-mir-693, mmu-mir-6930, mmu-mir-6931, mmu-mir-6932, mmu-mir-6933, mmu-mir-6936, mmu-mir-6937,
mmu-mir-6938, mmu-mir-6942, mmu-mir-6943, mmu-mir-6944, mmu-mir-6945, mmu-mir-6946, mmu-mir-6947, mmu-mir-6948, mmu-mir-6951, mmu-mir-6952, mmu-mir-6953, mmu-mir-6954, mmu-mir-6955, mmu-mir-6958, mmu-mir-6959, mmu-mir-6960, mmu-mir-6962, mmu-mir-6963, mmu-mir-6964, mmu-mir-6965, mmu-mir-6966, mmu-mir-6967-1, mmu-mir-6967-2, mmu-mir-6968, mmu-mir-697,
mmu-mir-6970, mmu-mir-6971, mmu-mir-6973a, mmu-mir-6975, mmu-mir-6976, mmu-mir-6977, mmu-mir-6979, mmu-mir-698, mmu-mir-6984, mmu-mir-6986, mmu-mir-6987, mmu-mir-6988, mmu-mir-6989, mmu-mir-6990, mmu-mir-6991, mmu-mir-6992, mmu-mir-6993, mmu-mir-6994, mmu-mir-6997, mmu-mir-6998, mmu-mir-6999, mmu-mir-700, mmu-mir-7000, mmu-mir-7002, mmu-mir-7003,
mmu-mir-7005, mmu-mir-7006, mmu-mir-7008, mmu-mir-7009, mmu-mir-7013, mmu-mir-7015, mmu-mir-7016, mmu-mir-7017, mmu-mir-7018, mmu-mir-7019, mmu-mir-702, mmu-mir-7020, mmu-mir-7021, mmu-mir-7023, mmu-mir-7024, mmu-mir-7026, mmu-mir-7027, mmu-mir-7028, mmu-mir-7030, mmu-mir-7031, mmu-mir-7032, mmu-mir-7033, mmu-mir-7034, mmu-mir-7035, mmu-mir-7036a,
mmu-mir-7036b, mmu-mir-7037, mmu-mir-7039, mmu-mir-704, mmu-mir-7040, mmu-mir-7041, mmu-mir-7042, mmu-mir-7045, mmu-mir-7046, mmu-mir-7049, mmu-mir-705, mmu-mir-7051, mmu-mir-7052, mmu-mir-7053, mmu-mir-7054, mmu-mir-7058, mmu-mir-7059, mmu-mir-706, mmu-mir-7060, mmu-mir-7061, mmu-mir-7063, mmu-mir-7064, mmu-mir-7065, mmu-mir-7066, mmu-mir-7067,
mmu-mir-7068, mmu-mir-7069, mmu-mir-707, mmu-mir-7070, mmu-mir-7071, mmu-mir-7073, mmu-mir-7074, mmu-mir-7075, mmu-mir-7079, mmu-mir-7081, mmu-mir-7082, mmu-mir-7083, mmu-mir-7087, mmu-mir-7089, mmu-mir-709, mmu-mir-7090, mmu-mir-7092, mmu-mir-7115, mmu-mir-7116, mmu-mir-7117, mmu-mir-7118, mmu-mir-7119, mmu-mir-719, mmu-mir-7219, mmu-mir-7224,
mmu-mir-7225, mmu-mir-7235, mmu-mir-7236, mmu-mir-7237, mmu-mir-7238, mmu-mir-7243, mmu-mir-744, mmu-mir-7578, mmu-mir-761, mmu-mir-7647, mmu-mir-7648, mmu-mir-7650, mmu-mir-7651, mmu-mir-7652, mmu-mir-7654, mmu-mir-7655, mmu-mir-7656, mmu-mir-7657, mmu-mir-7661, mmu-mir-7662, mmu-mir-7663, mmu-mir-7664, mmu-mir-7665, mmu-mir-7667, mmu-mir-7668,
mmu-mir-7669, mmu-mir-7670, mmu-mir-7672, mmu-mir-7674, mmu-mir-7675, mmu-mir-7682, mmu-mir-7686, mmu-mir-7a-1, mmu-mir-8092, mmu-mir-8093, mmu-mir-8094, mmu-mir-8097, mmu-mir-8098, mmu-mir-8101, mmu-mir-8102, mmu-mir-8103, mmu-mir-8104, mmu-mir-8106, mmu-mir-8107, mmu-mir-8108, mmu-mir-8112, mmu-mir-8114, mmu-mir-8115, mmu-mir-8118, mmu-mir-872,
mmu-mir-874, mmu-mir-877, mmu-mir-879, mmu-mir-92a-1, mmu-mir-92b, mmu-mir-93, mmu-mir-9769, mmu-mir-98
